# CGGUUAU

Organism: Gallus gallus
Source: miEAA, miRBase Seed family mature

microRNAs (1):
gga-miR-101-1-5p
